# Mak

Organism: Mus musculus
Source: miEAA, miRTarBase mature

microRNAs (2):
- mmu-miR-129-5p
- mmu-miR-547-3p
